GO term: negative regulation of asymmetric cell division
Species: Mus musculus
Database: Gene Ontology annotations
Description: Any process that stops, prevents, or reduces the frequency, rate or extent of asymmetric cell division.
Identifier: GO:0045769
Synonyms: down regulation of asymmetric cell division; down-regulation of asymmetric cell division; downregulation of asymmetric cell division
Parent terms: is a regulation of asymmetric cell division; is a negative regulation of cell division
Regulates: negatively regulates asymmetric cell division
Aspect: biological process
Evidence codes: IMP mutant phenotype

Genes annotated directly (1):
- Aspm (abnormal spindle microtubule assembly): acts upstream of or within, IMP (negatively regulates asymmetric cell division) PMID:16798874
